# fibrous ring of heart morphogenesis

Organism: Homo sapiens
Source: Gene Ontology annotations
Aspect: biological process
Evidence codes: IEA electronic annotation; ISS sequence or structural similarity

The developmental process by which a fibrous ring of heart is generated and organized.

Genes annotated directly (1):
- BMPR1A (bone morphogenetic protein receptor type 1A): involved in, ISS; IEA

Identifier: GO:1905285
Synonyms: anulus fibrosus of heart morphogenesis
Parent terms: is a tissue morphogenesis
